HOXB1 (homeobox B1)
Homo sapiens, ChEA3 tissue library, upper GI

Content: genes co-expressed with the factor in samples of this tissue

Co-expressed genes (300):
ABCF2P1 CH17-39B16.2 HMGN1P36 AC009506.2 FUNDC2P2 GS1-124K5.10 DOCK11P1 CENPCP1 AC003682.17 HLA-G CLCP2 XXBAC-BPG111L9.8 RP11-1166P10.8 MTND5P2 DUX4L26 PTGES3P1 UBE2D3P2 DENND10P1 RPSAP55 CTBP2P8 RP1-317E23.6 GUCY2D RP11-311D14.1 EVX2 RP11-177C12.1
CDH16 C22orf23 SLC13A2 MYBPC3 MSNP1 GLTPD2 TRPM2 U91328.2 UCK2 LCE3E CTC-281F24.5 SHC3 SLFNL1 GDF7 RP4-576H24.2 HS6ST1P1 CYP2D6 P2RY2 CLIC3 HRNR SERINC4 AC003002.4 SMURF2 TTLL11 AF131216.1
IGLV7-43 RPS27P15 KHDC1 EEF1A1P33 ADGRE4P RP11-39C10.1 RPL7P21 SH2D5 NMRK1 RP11-872D17.8 AL590235.1 PPARGC1B CRB2 IGHV1-2 SACK1F IGHV1-3 ENO1P4 ACCS PZP H2BC17 ADCY3 RPL12P4 CEMIP STX16-NPEPL1 GATB
IGKV3D-15 EEF1A1P6 RP11-490H24.5 C20orf204 KCNC3 PDXK GOLGA6L17P FBXW4P1 LTB4R H2AC17 CYP4F11 RP11-561C5.4 RP11-603J24.9 NCR3LG1 PRMT3 AC007318.5 ATP6V0A4 SLC22A23 SPATA31H1 H3-7 RP11-111F16.2 CCDC134 SIGLEC1 MAP3K9 ARAP1
TENM4 ACAP3 IRF3 RP11-529J17.3 IGHG4 PPP1R14BP3 SETP5 FOXK1 HK3 CTD-3092A11.3 TPSD1 CD2 USP18 SH3TC2 SAP30L KLK5 NKX2-8 KLHDC7A TEPSIN CYB561D1 PPIAP22 CLDN17 RP5-828K20.1 SDR42E1 WSB2
BRME1 RASAL1 NHLH2 CUL9 FAM53B KCNA2 C6orf132 RNF31 MRPS12 RASGRP4 ZMYM2 AMBRA1 CAMSAP1 EXTL3 IL2RB CYP4F22 RP4-613B23.5 AC010522.1 NDST1 ODCP SHLD2P3 NPM1P14 C19orf48P SLC25A15 MEGF8
ALDH4A1 ZNF812P ATF4P4 HES2 TFCP2L1 RP11-345J4.3 HS3ST3A1 PRRG2 DOC2B CDIP1 IPO7P1 GFOD1 KB-67B5.12 USP31 GRIN3A AGO1 MNT ACKR5 SLC16A13 KLHL2P1 UST FAT2 CELSR1 RPL21 RPL3
SNTG1 ALX3 NPB SLCO2A1 TAS1R3 EDEM1 ZNF710 SPPL2B POM121B ZPR1 TPSB2 RARG ING5 NBPF11 OTOP2 OTUB2 IGF1R SBF1 AMER1 H3C8 GNPTAB SLC7A1 WASHC2FP BLTP2 PSD4
NUS1P1 TAF1D MIEF1 WBP1 HDAC11 AKAP5 KLF13 STEAP3 XDH CROCCP4 RACK1 NIPAL3 HTT CACNA1I C15orf62 DYNLL2 SPRING1 ARK2C ACACA SCUBE2 KCNAB1 HINT3 FBXW2 CCR2 HIPK2
SPECC1L-ADORA2A DNAJB12 ESR1 FASTKD4 IGHV3-74 GBP3 AC069368.3 SNX30 CARS2 DNAJC5 H2AC12 LSS ADGRE1 CELSR2 MTHFR ACTL10 URB2 KCNC4 MDN1 SOCS7 ADGRF3 EHD3 EWSR1 STIM1 DKC1
MTCO1P2 C6orf62 TSSK3 EHF VDR SLC7A6OS IGLV2-8 RP11-146N23.1 PRKCH NIF3L1 HES7 SLC18A1 ARHGEF35 BMS1P10 A4GALT ARTN KLC1 RNF183 SUSD4 NOP53 ARVCF SPRY3 H2BC12L CICP14 MAGED4
JPT2 POMK CCDC192 KLHL11 FNDC4 RAB11FIP4 TRIM25 PEX6 RXRA ZNF296 RBM15B LGI1 HELZ2 ZNF30 SNHG32 TRAF3IP3 IKZF1 H4C13 PPP1R16B TRAF3 VAPB RANBP1 EPHA1 UBAP2L TUB
